Disease: Epidermolysis Bullosa Simplex 5C with Pyloric Atresia
Species: Rattus norvegicus
Database: Rat Genome Database disease ontology annotations
Identifier: DOID:9003881
Synonyms: EBS5C; EBS-PA; EBSPA; EBS with pyloric atresia; epidermolysis bullosa simplex with pyloric atresia
Parent terms: is a epidermolysis bullosa simplex
Evidence codes: ISO sequence orthology

Genes annotated directly (1):
- Plec (plectin): ISO from CTD; ISO from OMIM; ISO from ClinVar PMID:10652002
